# Mast Cell, lymph node

Organism: Homo sapiens
Source: Human Reference Atlas ASCT+B tables
Organ: lymph node
References: Horny HP, Sotlar K, Valent P. Mastocytosis: immunophenotypical features of the transformed mast cells are unique among hematopoietic cells. Immunol Allergy Clin North Am. 2014 May;342:315-21. https://doi.org/10.1016/j.iac.2014.01.005. PMID: 24745676; PMCID: PMC5798580.; https://doi.org/10.1016/j.iac.2014.01.005; Valent P, Cerny-Reiterer S, Herrmann H, Mirkina I, George TI, Sotlar K, Sperr WR, Horny HP. Phenotypic heterogeneity, novel diagnostic markers, and target expression profiles in normal and neoplastic human mast cells. Best Pract Res Clin Haematol. 2010 Sep;233:369-78. https://doi.org/10.1016/j.beha.2010.07.003. Epub 2010 Aug 12. PMID: 21112036.; https://doi.org/10.1016/j.beha.2010.07.003.; Pal S, Nath S, Meininger CJ, Gashev AA. Emerging Roles of Mast Cells in the Regulation of Lymphatic Immuno-Physiology. Front Immunol. 2020 Jun 17;11:1234. https://doi.org/10.3389/fimmu.2020.01234. PMID: 32625213; PMCID: PMC7311670.

Gene markers (4):
- KIT (KIT proto-oncogene, receptor tyrosine kinase)
- MS4A2 (membrane spanning 4-domains A2)
- TPSAB1 (tryptase alpha/beta 1)
- TPSB2 (tryptase beta 2)

Protein markers (2):
Tryptase+ CD117+

Located in: Paracortical Cord; Medullary Cord
